Organism: Mus musculus (genes given as human orthologs)
Source: Harmonizome dataset MPO Gene-Phenotype Associations
Set type: phenotype
Association: gene-phenotype associations from phenotyping studies of knockout mice
Measurement: association by various assays depending on phenotype

Genes (460):
ABCG5, ACOX1, ADAD1, ADAM1A, ADAMTS2, ADCY10, ADRA1B, ADRM1, AFF4, AGFG1, AGPS, AGTPBP1, AK7, AKAP4, AKAP9, AMHR2, AP3D1, APAF1, ARHGDIA, ARL6, ASZ1, ATF4, ATM, ATP1A4, ATP2B4,
ATP7A, ATXN7, B4GALNT1, BAX, BBIP1, BBS1, BBS2, BBS4, BCL2L1, BCL2L2, BMP8B, BOLL, BRCA1, BRCA2, BRDT, BRWD1, BSCL2, BSG, BUB1B, CACNB4, CACNG2, CADM1, CALR3, CAMK4, CAPZA3,
CATSPER1, CATSPER2, CATSPER3, CATSPER4, CATSPERD, CBX3, CBY1, CCDC159, CCDC169-SOHLH2, CCNA1, CCNE2, CDK16, CDK2, CDK4, CDK5RAP2, CDKN2A, CDO1, CELF1, CEP290, CEP41, CGA, CHD5, CIB1, CIMAP3, CKS2,
CLCN1, CLCN2, CLDN11, CLGN, CLPP, CNBD2, CNOT7, CNPY4, CPLX1, CREM, CRTC1, CSNK2A2, CSTF2T, CUL4A, CYP19A1, DAB1, DAZ2, DAZAP1, DDX25, DDX4, DERL2, DGKA, DHCR24, DHH, DMC1,
DMD, DMRT1, DMRTC2, DNAH1, DND1, DNMT3L, DPCD, DPY19L2, DRC5, DYNC1H1, DYNLRB2, DYNLT2, DYNLT2B, EFNB2, EGR1, EGR4, EHD1, EIF4H, ELK1, ELOVL2, EN1, ENO4, ENTPD5, EPB41L2, ESR1,
ESR2, ETV4, ETV5, EVX2, EWSR1, EXO1, EYA4, FADS2, FAM91A1, FANCC, FANCL, FBXO47, FBXO7, FGFR3, FKBP4, FKBP6, FMN1, FNDC3A, FOXI1, FOXP3, FUS, FZD4, GAL3ST1, GALNT3, GALNTL5,
GAMT, GAPDHS, GATM, GBA2, GDF7, GGT1, GJA1, GLRA1, GNPAT, GNRHR, GOLGA3, GOPC, GPX4, GRID2, GRM1, GTF2A1, GTSF1, GUSB, H1-7, H3-3A, HBS1L, HERC2, HFM1, HIP1, HJV,
HMGA1, HMGA2, HORMAD1, HORMAD2, HOXA10, HOXA11, HOXA13, HOXD11, HOXD13, HSD17B4, HSP90AA1, HSPA2, HSPA4, HYDIN, IMMP2L, ING2, INHA, INPP5B, INSL3, INSL5, INSL6, IP6K1, IZUMO1, JAM3, JUND,
KATNAL1, KATNB1, KCNJ6, KCNN2, KCNU1, KDM3A, KHDRBS1, KIF18A, KISS1, KISS1R, KIT, KITLG, KLHL10, KMT2E, L1CAM, LARGE1, LBR, LDHC, LEP, LEPR, LFNG, LGR4, LHB, LHCGR, LHX9,
LIPE, LMTK2, LMX1A, LNPK, LOC101929327, LPIN1, LRP8, LSR, M1AP, MAB21L1, MAD2L2, MAEL, MAN2A2, MAP2, MAP3K4, MAP7, MAPK8IP2, MCM8, MCPH1, MDC1, MECP2, MEI1, MEIG1, MEIOB, MGAT2,
MIR9-3, MITF, MKKS, MLH1, MLH3, MMEL1, MNS1, MORC1, MOV10L1, MPZ, MSH4, MSH5, MYBL1, MYO7A, NANOS2, NANOS3, NCOA5, NDC1, NECTIN2, NECTIN3, NEK1, NEURL1, NFIA, NHLH2, NOS1,
NOTCH3, NPC1, NPEPPS, NPHP1, NPHP4, NR0B1, NR5A1, NSUN2, NUP210L, NXF2, NXPH1, OAZ3, OCA2, OCLN, ODF1, ODF2, P2RX1, PABPN1L, PAFAH1B1, PAFAH1B2, PAIP2, PANK2, PAPOLB, PATZ1, PAX8,
PDILT, PEX3, PFDN5, PGK2, PGM3, PI4K2A, PICK1, PIWIL1, PIWIL2, PLA2G6, PLCD4, PLD6, PLEKHA1, PLIN2, PMS2, POMGNT1, POMK, PPARGC1A, PPM1D, PPP1CC, PRDM14, PRDM9, PRKACA, PRLR, PRND,
PRNP, PROP1, PRSS37, PTCH1, PTDSS2, PTH2, RABL2A, RAD21L1, RAD23B, RAD51C, RANBP1, RANBP9, RARA, RARG, RBM5, REC8, RELN, RET, RIMBP3, RNF17, RNF41, RNF8, RORB, ROS1, RSPH1,
RUNX1T1, RXFP2, RXRB, SAFB, SAMD4A, SBF1, SCMH1, SEPTIN10, SEPTIN12, SEPTIN4, SERPINA5, SERPINE2, SGMS1, SGO2, SGPL1, SH3PXD2B, SIAH1, SIRT1, SIRT6, SIX5, SLC12A2, SLC19A2, SLC25A31, SLC26A8, SLC4A2,
SLC9A3, SLC9A8, SLC9C1, SMC1B, SMCP, SMS, SNAI2, SOX3, SP4, SPACA1, SPAG16, SPAG6, SPATA22, SPEF2, SPEM1, SPMAP2, SPO11, SPTBN4, STAM, STK11, STK36, STX2, STYX, SUN1, SYCE1,
SYCE2, SYCE3, SYCP1, SYCP2, SYCP3, TALDO1, TARBP2, TASP1, TBC1D20, TBPL1, TBXT, TDRD1, TDRD5, TDRD6, TDRD7, TDRD9, TDRKH, TEKT2, TERB1, TEX101, TEX12, TEX14, TEX15, TIAL1, TLR6,
TMF1, TNP1, TNP2, TP73, TPGS1, TPST2, TSC22D3, TSHR, TSSK6, TTLL1, TYR, TYRP1, UBB, UBE2B, UBR2, UNC5C, USP1, USP14, USP42, UTP14C, VANGL2, VDAC3, VDR, VRK1, VSX2,
WNT7A, WT1, YBX2, YBX3, ZBTB16, ZC3HC1, ZGLP1, ZNF148, ZNF384, ZPBP

Gene set: male infertility
Link: http://www.informatics.jax.org/searches/Phat.cgi?id=MP:0001925
